# 6-phosphofructokinase complex (GO:0005945)

Organism: Mus musculus
Source: miEAA, GO Annotations indirect mature

microRNAs (11):
- mmu-miR-1188-5p
- mmu-miR-495-3p
- mmu-miR-546
- mmu-miR-1192
- mmu-miR-466l-3p
- mmu-miR-344e-3p
- mmu-miR-410-3p
- mmu-miR-139-5p
- mmu-miR-1195
- mmu-miR-3089-5p
- mmu-miR-344d-3p
